Disease: Glandular and Epithelial Neoplasms
Species: Rattus norvegicus
Database: Rat Genome Database disease ontology annotations
Description: Neoplasms composed of glandular tissue, an aggregation of epithelial cells that elaborate secretions, and of any type of epithelium itself. The concept does not refer to neoplasms located in the various glands or in epithelial tissue.
Identifier: DOID:9006493
Synonyms: epithelial neoplasm; epithelial neoplasms; Glandular Epithelial Neoplasm; Glandular Epithelial Neoplasms; glandular neoplasm; glandular neoplasms
Parent terms: is a Neoplasms by Histologic Type
Child terms with annotated genes: ameloblastoma (2); ovary epithelial cancer (11055); carcinoma (14455); squamous cell neoplasm (3630); adenoma (11165); astroblastoma (203); Thymic Epithelial Tumor (1); Mesothelial Neoplasms (372); Basal Cell Neoplasms (165); Fibroepithelial Neoplasms (7); Cystic, Mucinous, and Serous Neoplasms (11024); Ductal, Lobular, and Medullary Neoplasms (261)
Further genes annotated only to more specific terms: 14486
Evidence codes: IEP expression pattern; ISO sequence orthology

Genes annotated directly (5):
- As3mt (arsenite methyltransferase): ISO from CTD PMID:21447609
- F7 (coagulation factor VII): IEP PMID:2716922
- Fancd2 (FA complementation group D2): ISO PMID:12893777
- Irak3 (interleukin-1 receptor-associated kinase 3): ISO PMID:28713897
- Lats1 (large tumor suppressor kinase 1): ISO from CTD PMID:21447609
